Organism: Candida dubliniensis CD36
Source: Gene Ontology annotations
Aspect: cellular component
Evidence codes: IEA electronic annotation

Genes annotated directly: located in, IEA (5):
PMT4, YKT6, CDC42, PMT1, PMT2

Further genes annotated to more specific terms (97):
AKR1, ALG7, ANP1, APE2, APL2, APL4, APM1, ARE2, CD36_02370, CD36_03650, CD36_03960, CD36_07300, CD36_09260, CD36_10910, CD36_15730, CD36_15810, CD36_16990, CD36_21300, CD36_22340, CD36_23860, CD36_24080, CD36_25920, CD36_26440, CD36_26470, CD36_27190,
CD36_29210, CD36_30650, CD36_33920, CD36_33940, CD36_40470, CD36_42130, CD36_42300, CD36_42480, CD36_43590, CD36_43690, CD36_43770, CD36_44840, CD36_45750, CD36_45930, CD36_46230, CD36_50180, CD36_53300, CD36_60900, CD36_61340, CD36_61480, CD36_63130, CD36_71500, CD36_71580, CD36_73460, CD36_81040,
CD36_82060, CD36_82490, CD36_84070, CD36_86490, CHC1, CHO1, CHO2, CLC1, CSH3, CWH41, CWH43, DPM2, ERD1, ERG11, ERG9, ERO1, FLC2, GEA2, GSC1, HMG1, KAR2, KEX2, LKH1, LRO1, MCD4,
MLP1, MNN10, MNN11, MNN9, MNT1, OCH1, OLE1, ORM1, PEP1, PMR1, RGD1, ROT1, SAC1, SEC34, SEC61, SEC62, SLA1, SLY41, SPF1, SPT14, SSO2, VTI1

GO term: endomembrane system
A collection of membranous structures involved in transport within the cell. The main components of the endomembrane system are endoplasmic reticulum, Golgi bodies, vesicles, cell membrane and nuclear envelope. Members of the endomembrane system pass materials through each other or though the use of vesicles.
Identifier: GO:0012505
Parent terms: is a cellular anatomical structure
Child terms with annotated genes: nuclear envelope (17); endosome (11); endoplasmic reticulum (50); Golgi apparatus (31); clathrin-coated pit (2); transport vesicle (5); nuclear outer membrane-endoplasmic reticulum membrane network (26)
